L-methionine salvage (GO:0071267)
Homo sapiens, miEAA, GO Annotations indirect mature

microRNAs (66):
hsa-miR-3934-5p, hsa-miR-520b-3p, hsa-miR-3180, hsa-miR-512-3p, hsa-miR-5089-5p, hsa-miR-4695-3p, hsa-miR-4731-5p, hsa-miR-6764-5p, hsa-miR-6840-3p, hsa-miR-526b-3p, hsa-miR-4726-3p, hsa-miR-520e-3p, hsa-miR-520h, hsa-miR-6511b-5p, hsa-miR-302e, hsa-miR-3180-3p, hsa-miR-7107-5p, hsa-miR-519d-3p, hsa-miR-520a-3p, hsa-miR-7151-3p, hsa-miR-3196, hsa-miR-657, hsa-miR-5001-3p, hsa-miR-520c-3p, hsa-miR-5589-5p,
hsa-miR-106a-5p, hsa-miR-520g-3p, hsa-miR-6506-5p, hsa-miR-6778-3p, hsa-miR-4707-3p, hsa-miR-4740-3p, hsa-miR-3151-5p, hsa-miR-302c-3p, hsa-miR-6890-3p, hsa-miR-1915-3p, hsa-miR-6791-3p, hsa-miR-6715b-5p, hsa-miR-6811-5p, hsa-miR-93-5p, hsa-miR-150-5p, hsa-miR-302d-3p, hsa-miR-3665, hsa-miR-1296-3p, hsa-miR-4772-3p, hsa-miR-20b-5p, hsa-miR-186-3p, hsa-miR-6504-3p, hsa-miR-302a-3p, hsa-miR-6829-3p, hsa-miR-520d-3p,
hsa-miR-4258, hsa-miR-302b-3p, hsa-miR-4438, hsa-miR-372-3p, hsa-miR-619-5p, hsa-miR-106b-5p, hsa-miR-20a-5p, hsa-miR-17-5p, hsa-miR-6816-5p, hsa-miR-373-3p, hsa-miR-6836-3p, hsa-miR-6736-3p, hsa-miR-1234-3p, hsa-miR-1304-3p, hsa-miR-498-5p, hsa-miR-4269
